Transcription factor: HIC1 (HIC ZBTB transcriptional repressor 1)
Species: Homo sapiens
Database: ChEA3 tissue library, breast
Content: genes co-expressed with the factor in samples of this tissue

Co-expressed genes (300):
ADGRA2, PDGFRB, CYGB, ENG, PLVAP, DLL4, ACVRL1, ANGPTL2, ARHGEF40, HSPA12B, ZCCHC24, CDH5, EMILIN1, ARHGEF15, CLEC14A, TIE1, DIPK2B, RASIP1, CLDN5, SOX18, DCHS1, PECAM1, MRGPRF, COL6A2, ADAM33,
ADCY4, AC255361.1, ROBO4, GJA4, TMEM204, CD248, CD34, SERPING1, LIMS2, NOTCH4, KANK3, STAB1, PCDH12, GIMAP6, ADGRL4, CD93, C1QTNF5, AQP1, HSPG2, LMOD1, SERPINF1, VWF, C1R, SPARCL1, COL6A1,
RAB3IL1, H6PD, KANK2, MFAP4, TGFB1I1, SEMA3G, PCOLCE, GIMAP8, EFEMP2, ZBTB47, PODN, JCAD, SYNPO, SLIT3, TNS2, SH2D3C, SCARF1, LRP1, RAMP2, EBF1, C1QTNF1, VAMP2, TCN2, BCL6B, C11orf96,
HSPB6, TNS1, OAF, TEK, ECSCR, SKI, FES, PLEKHO2, GIMAP1-GIMAP5, PTPRB, SORBS3, LDB2, CYB5R3, CPXM2, PALM, MXRA8, KLF2, ADRA2A, PDE2A, TMEM119, ISLR, ZNF423, NPR1, CBX7, FCGRT,
EGFL7, COL4A2, LTBP4, MEOX1, TCF4, SCARF2, AEBP1, HOXD9, RHOJ, PLTP, PLPP1, SPRY1, ZDHHC1, CD300LG, DEPP1, NID1, RASA4, ARHGEF25, CCDC80, KDR, TSHZ3, NOS3, ARAP3, ITIH5, DCN,
ADAMTS2, AOC3, TNXB, RUNX1T1, COL15A1, LRRC32, MOCS1, MMP2, GSN, IGF1, CNRIP1, COL18A1, FLT4, DAAM2, TNFSF12, ITGA7, ARHGAP31, SOCS3, C1S, SCN4B, ECM2, DPT, NFIC, EMCN, ADAMTS5,
PHLDB1, AL513122.2, TNN, MGLL, PTGIS, PEAR1, PDGFRL, OLFML1, COL5A3, GNAI2, ACTA2, CRISPLD2, CXCL12, MCAM, FLT1, GPR4, CFD, EPAS1, EHD2, IRAG1, PKDCC, CCL14, MYL9, PNMA8B, PALMD,
PLEKHA4, S1PR1, FILIP1L, IGF2, MYH11, CD36, DOC2B, SLC27A1, IGFBP7, JAM2, NFATC4, RCN3, SELENON, KCTD12, RERE, LMCD1, RAI2, PNPLA2, PTH1R, PPM1F, SSC5D, CYYR1, SHE, A2M, LAMA4,
RASL12, RPS6KA2, NUCB1, CCDC69, TRIOBP, TRIM8, GYPC, LHFPL6, SSPN, PDZRN3, GARRE1, GAS7, DOCK6, ARHGEF17, HEYL, NES, BTNL9, CTIF, FBLN2, MEOX2, PLSCR4, GPIHBP1, TBX15, GALNT16, MMP19,
HSPB2-C11orf52, CLEC11A, LTBP3, GGT5, TBKBP1, VEGFD, ADAMTS10, TK2, PLXND1, EGFLAM, PDGFRA, GPX3, SNX21, GDF10, SORBS1, PLPP3, FAM43A, RAB11B, PLAC9, ABHD17A, AHDC1, MXRA7, APBB1, NBL1, ZNF358,
SRPX, C1RL, STAT5A, ECE1, HDAC7, PML, HYAL2, SCARA5, RNASE1, TECPR1, ALDH2, RGL1, CALHM2, NOTCH3, TIMP2, EXOC3L1, CMTM3, SVEP1, SPON1, CNN1, TIMP3, PLEKHM2, PALD1, SHC2, LILRB5,
CLEC3B, HTRA3, RAPGEF3, COL4A1, MTMR9LP, ZFP36L1, APOL3, FBLN5, CTSK, ACE, JUN, MIDN, GPR146, FNDC4, GLIS2, ITGA1, FXYD6, LPL, MGAT1, HDAC5, STING1, C1QC, CSF1R, HLA-E, RFTN1
